U2-type post-mRNA release spliceosomal complex
Drosophila melanogaster, Gene Ontology annotations

A spliceosomal complex that is formed following the release of the spliced product from the post-spliceosomal complex and contains the excised intron and the U2, U5 and U6 snRNPs.

Identifier: GO:0071008
Synonyms: major post-mRNA release spliceosomal complex; U2/U5/U6 snRNP complex; U2/U5/U6 tri-snRNP complex
Parent terms: is a U2-type spliceosomal complex; is a post-mRNA release spliceosomal complex
Aspect: cellular component
Evidence codes: IBA biological aspect of ancestor; IEA electronic annotation

Genes annotated directly (2):
- CG1965 (uncharacterized protein): part of, IEA
- sip1 (septin interacting protein 1): part of, IBA
